Organism: Mus musculus
Source: Gene Ontology annotations
Aspect: molecular function
Evidence codes: IBA biological aspect of ancestor; IEA electronic annotation; ISO sequence orthology; ISS sequence or structural similarity

Genes annotated directly (3):
- Acat1 (acetyl-Coenzyme A acetyltransferase 1): enables, IEA; ISO
- Soat1: enables, IEA; ISS; IBA; ISO
- Soat2: enables, IEA; ISS; IBA; ISO

GO term: cholesterol O-acyltransferase activity
Catalysis of the reaction: acyl-CoA + cholesterol = a cholesterol ester + CoA.
Identifier: GO:0034736
Synonyms: acylcoenzyme A:cholesterol O-acyltransferase activity
Parent terms: is a sterol O-acyltransferase activity
